Organism: Homo sapiens
Source: Harmonizome dataset COMPARTMENTS Text-mining Protein Localization Evidence Scores
Set type: cellular component
Association: protein-cellular component associations from automated text-mining of biomedical literature
Measurement: association by text-mining

Genes (16):
- VIT (vitrin)
- NCF4 (neutrophil cytosolic factor 4)
- ATP6AP1 (ATPase H+ transporting accessory protein 1)
- SFTPA1 (surfactant protein A1)
- EIF5A (eukaryotic translation initiation factor 5A)
- DNAH8 (dynein axonemal heavy chain 8)
- NNT (nicotinamide nucleotide transhydrogenase)
- FBN2 (fibrillin 2)
- IRF6 (interferon regulatory factor 6)
- FTL (ferritin light chain)
- FTH1 (ferritin heavy chain 1)
- MGAM (maltase-glucoamylase)
- GATA4 (GATA binding protein 4)
- MKI67 (marker of proliferation Ki-67)
- EDN1 (endothelin 1)
- ATP11A (ATPase phospholipid transporting 11A)

Set: proton-transporting two-sector atpase complex, proton-transporting domain
A protein complex that forms part of a proton-transporting two-sector ATPase complex and carries out proton transport across a membrane. The proton-transporting domain (F0, V0, or A0) includes integral and peripheral membrane proteins. (Gene Ontology, GO_0033177)
